Set: Kidney-L1-Ascending Thin Limb
Species: Homo sapiens
Database: Enrichr library Azimuth 2023
Set type: marker genes of a cell type
Resource: https://azimuth.hubmapconsortium.org/

Genes (9):
- BICDL1 (BICD family like cargo adaptor 1)
- CACNA2D3 (calcium voltage-gated channel auxiliary subunit alpha2delta 3)
- CDR2 (cerebellar degeneration related protein 2)
- LGR4 (leucine rich repeat containing G protein-coupled receptor 4)
- MAL (mal, T cell differentiation protein (MAL blood group))
- PAX8 (paired box 8)
- PKHD1 (PKHD1 ciliary IPT domain containing fibrocystin/polyductin)
- PLCB1 (phospholipase C beta 1)
- PTPN14 (protein tyrosine phosphatase non-receptor type 14)
